Gene list: Deacetylases Activation in Histone Deacetylation in Cancer
Species: Homo sapiens
Database: Enrichr library Elsevier Pathway Collection
Set type: genes taking part in a curated pathway
Resource: http://www.transgene.ru/disease-pathways/

Genes (15):
- HDAC1 (histone deacetylase 1)
- HDAC2 (histone deacetylase 2)
- HDAC3 (histone deacetylase 3)
- HDAC4 (histone deacetylase 4)
- HDAC5 (histone deacetylase 5)
- HDAC6 (histone deacetylase 6)
- HDAC7 (histone deacetylase 7)
- HDAC8 (histone deacetylase 8)
- SIRT1 (sirtuin 1)
- SIRT2 (sirtuin 2)
- SIRT3 (sirtuin 3)
- SIRT4 (sirtuin 4)
- SIRT5 (sirtuin 5)
- SIRT6 (sirtuin 6)
- SIRT7 (sirtuin 7)
